Organism: Saccharomyces cerevisiae
Source: YeastEnrichr library GO Biological Process 2018
Set type: genes annotated to a Gene Ontology biological process

Genes (9):
CDC7, CLC1, FKS1, FPK1, RHO1, ROM2, RSP5, SLG1, TOR2

Set: positive regulation of cellular component organization (GO:0051130)
